Organism: Homo sapiens
Source: DGIdb

Targets (4):
- BCL2 (BCL2 apoptosis regulator): TTD
- BCL2L1 (BCL2 like 1): TTD
- BCL2L2 (BCL2 like 2): TTD
- ADAMTSL4-AS1 (ADAMTSL4 antisense RNA 1): TTD

Compound: PMID27744724-Compound-18
